Set: PMC4907486-ppat.1005660.s014.xlsx-WA314ΔYopM Vs Mock 1 5H up-Associated Gene Name
Species: Homo sapiens
Database: Enrichr library Rummagene signatures
Study: PMC4907486
Set type: gene sets mined from supplementary tables of open-access papers
Resource: https://rummagene.com/

Labelled up (933):
NIFK, HES1, GRAMD2B, CXCL3, UBE2D3, EIF4G3, IMPACT, EGR4, COP1, VSNL1, BOD1L2, SRP19, SPOPL, SUMO1, ZBTB38, FAHD2A, BIRC3, NANP, NFIL3, VTI1A, CCSER2, CXCL1, HCAR2, DUSP16, ADA,
HDHD2, MTURN, ZNF146, RPL5, RIDA, RGS10, SRRM1, ACVR2A, STK26, PANK3, RAB31, CCNY, SEC22B, CLK1, USP34, RND1, SMIM20, GTF3A, ETV6, HEATR9, CXCL11, UNC5C, FAM120C, TPT1, MYLIP,
SEC31A, USP24, DYNLT3, NQO2, TNRC6A, TRIM44, RIPK2, KLHL2, PI4K2B, ZCCHC7, HERC6, ZNF260, UNC13A, RAB22A, ETFRF1, ZNG1E, SAMSN1, RAB28, ANKRD10, CIAO2A, RPL34, EREG, RBM22, AIDA, RAP1BL,
SINHCAF, DPY30, LARP1B, MN1, LSM12, ZNF148, CNOT9, MAP3K13, CEP120, HMGCS1, CYRIA, STYX, NEDD8, CASP5, MPC1, RAPH1, HILPDA, ABCA5, ZBTB33, BRAF, GCH1, EAF1, KCNE5, IRF1, ADRB2,
CMC1, PPP2CB, IL7, FKBP1C, ANKIB1, SOX4, MRPL33, GGPS1, TRAF3IP2, WAC, BAZ2B, GPR68, PIWIL4, IL20RB, RNF141, KLF9, CSDE1, DENND4A, KLF5, TFEC, LRRFIP2, POGLUT1, DENND1B, BATF3, MOB1B,
NIPBL, HELZ, THAP2, SPIN1, WDR45B, RAF1, L3MBTL4, EIF4E3, CREBL2, ARFGAP3, RNF11, TLR7, USP6NL, NCOA2, KCTD20, RPL22, NEK7, ABRAXAS1, IBTK, TNKS, SOS1, UTP23, RAB5B, DCP1A, MPHOSPH6,
CNTLN, CEP85L, HIPK1, ANAPC16, CREB1, CXCL10, CEP350, TIFA, SOD2, PLPBP, TMEM126B, POLR2M, CCDC88A, CHMP3, TAOK3, ARHGEF7, TRIQK, SIAH2, FBXW11, COMMD6, ACOD1, ZNF236, BCL2A1, CPED1, SNRNP48,
EIF4EBP2, BRWD3, IRX6, CHIC1, PUM2, IL1B, NUDCD2, PHF20, TRAPPC10, IFIH1, BOD1, TNF, TBC1D5, SHF, NME7, GADD45A, ATMIN, EZH2, CASP4, ASTL, ZCCHC8, CCDC82, HYLS1, MAPK6, EIF4G2,
TP53BP2, SS18L2, RPS6KC1, SNX3, SEPTIN7, BTBD3, EHBP1, RPL21, OTUD1, ABI2, SH3BGRL, SNRPG, RC3H1, ARHGAP20, FAR2, EPC1, DEK, PRDM1, RAP1A, ARPC2, SRFBP1, RPL15, GSK3B, ZEB2, SNX10,
ZNG1F, WNK1, ANKRD50, RARG, USP6, SGPP2, CCNG2, TGFBR3, RBM43, SRP14, NFE2L2, ERICH1, NR3C1, UBE2N, DDX47, RNF115, SNX24, F8, DHX58, MZT1, CLEC1A, SGTB, CDK12, MCL1, ZNF280C,
SNRPGP15, DNMBP, MAPK1IP1L, CNOT6L, ELL2, CBFB, SLAIN2, CUL1, PTPN11, CCL20, ZNF697, GCFC2, DENR, CD274, PIP4K2A, ZRANB3, UBE2L5, BAZ1A, NRIP1, MICOS10, HNRNPCL2, RTRAF, FOSB, ARRDC3, FAM204A,
PLEKHG6, UBE2D1, TAF4, LSM14A, OARD1, RAB6A, WTAP, TBC1D22B, AGO3, BTF3, ZCWPW1, WWP1, SMG7, RFX7, IRF8, ARID4B, PPM1K, GBP5, LOX, ERCC6, OASL, IKZF1, SERPINB9, TNFAIP3, FKBP1A,
CACUL1, MAPKAPK5, RFK, RNF38, KCTD3, PCGF5, MITF, ATXN7, HIVEP1, DR1, HAUS2, LCP2, CCL5, OAZ2, STAG1, NFKBIZ, RIGI, PTGES3, IRF2, CSNK2A1, PIGA, LSM3, ZBTB10, MBNL1, ALMS1,
IL12B, NAA30, UQCRHL, MDFIC, CD2AP, LYRM1, ATAD2B, PLEKHM3, IL27, RAB8B, ADAMTS5, PTX3, SETD2, ANKRD17, ATG5, TNIP3, ANKRD12, PAK1, NHS, HIP1R, MAPK9, PARP14, PNRC1, CNOT7, TSLP,
UBE2H, AKIRIN1, STRADB, MED13, STARD5, PRDM8, TTC3, UBE2J1, KATNAL2, MOCS2, RIPK1, QKI, CYCS, PELI1, RB1, TAF9, CCDC28A, YPEL2, NKAPD1, UBE2E2, INVS, PSMA6, BRD10, ZFR, MAP2K4,
SSH2, TCAIM, PDCD5, SH3BGRL2, KMT2C, SNRPA1, CACYBP, RHOQ, PTPN12, NFE2L3, HDAC8, TUT7, ARPC3, UBP1, CSNK1G1, SENP6, RIPOR2, DCAF10, NCOA3, ZNF189, GADD45B, ANKRD13A, INO80D, ATE1, JAK2,
ZMAT3, CGN, TCHH, MRPL18, TAF9B, ETV3, KRAS, THOC7, REL, MTMR7, SMAP2, PPP1R9A, ARL5B, HIPK3, BRK1, SLMAP, RPS3A, MOB1A, CDKL5, TBK1, TFG, USP32, DNAJB4, TPT1P8, EIF1B,
ISG20, HIVEP2, TTBK2, PITPNB, OSR2, WDSUB1, VPS37A, TAB3, RASSF3, FBXW7, PPP4R2, BLOC1S6, APOO, PPTC7, RAPGEF2, NFKBIA, VTI1B, ZC3H12C, SENP1, KCNK5, PAN3, ARPC5, MED1, UBE2E1, TAB2,
TNFSF9, CDKL1, HSBP1, DDX3Y, ZFHX3, RAB4A, PPIL1, NRAS, ZNF143, NFYB, RGS1, TRAK2, GNPNAT1, HCAR3, GNAQ, PTGS2, ZHX1, ZNFX1, BIRC2, PLAGL2, SRBD1, FXYD2, RIC1, RHOT1, ZMYM4,
PDE4B, PPP1CC, PIK3CA, NAMPT, CMC2, QTMAN, GPR18, GABARAPL2, STMP1, LRRC58, KGD4, EPC2, BORCS7, BOLA3, DPH6, FRMD6, IL18, TAF3, NUDT15, IFIT1, KMT2E, POLR2K, MAP3K4, UHMK1, PGAP1,
RUNX2, MYLK3, DCUN1D3, ZBTB5, BRMS1L, FAM241A, LYPLA1, ZCCHC10, SLC35G1, RAP1B, TJP2, PHACTR2, GTF3C6, TRIM69, RIN2, GPR31, CDC42SE2, PHF11, APLF, SPRED2, DTD2, FRS2, PPP3CB, ZNF664, CREB5,
UBE2L3, PLEKHA1, STAT3, RNF144B, DDX21, GTF2A2, BMAL2, RHEB, WDR44, USP33, PPP2R5E, RASGEF1B, HUS1, CDKN2AIP, MYB, UBE2NL, HNRNPCL1, XPO7, RIOK1, TMEM26, AP5M1, DNAAF1, COPS2, TMSB4X, AFTPH,
MTPN, LZIC, RASA1, HIBADH, CXCL2, CNOT4, ARID5B, MREG, LCORL, SBF2, ROCK2, FOXO1, RBPJ, CCNB1, TMCC1, PDSS1, ZNF436, TAOK1, SETD5, IL15, CFB, CMPK1, ARPP19, CLIC4, MED4,
SLAMF1, PLEKHF2, NR4A3, CYB5R4, BBOF1, ABCA6, RAB21, SLC25A37, REV1, CSRNP1, CIART, STK38L, MBNL3, DCTN6, LRP12, SEC61G, IRF4, ATP5MK, RBFOX3, ZNF267, MKKS, NCBP2L, OTUD4, CSNK1G3, ATP5PF,
RHEBL1, USP38, SP100, SVBP, TNFAIP8, KRABD5, VAMP7, CCT6B, CCR7, COX10, PSTPIP2, NUP58, BCL11A, PDHX, SIAH1, RPS27L, PTBP2, MMD, NFKB1, TYW3, FAS, CDK19, LRRC40, PIP5K1A, RWDD1,
LCOR, DCP2, TANK, PUS10, KLF6, CAMSAP2, GBP1, CCNI, ZNF670, CHP1, GBP2, RABL3, PPP1R15B, MXD1, IFNB1, CAMTA1, IGIP, GNG12, ATXN7L1, GCNT2, MAP3K1, RCSD1, PSME3, COMMD8, NCBP2,
PABPC3, FAM13A, ETS1, TET2, GATA2, RAB18, ZCRB1, FAM135A, PATL1, MED13L, AKAP7, CCL4L2, IL6ST, GALNT3, SLC15A2, MRTFB, N4BP1, PEX5L, ARAP2, BPGM, NFATC3, ZMYND11, IFRD1, LY6K, PIAS1,
GOLPH3, ZFX, BTG1, PPP1R15A, ZNG1A, MBD2, CDC14A, B3GNT5, SPTSSA, SMARCE1, NEURL3, NCOA4, CD83, EIF4E, RAB12, UVRAG, SRSF11, DYRK3, RNF2, VPS54, FBXO36, SESTD1, ZBTB2, CCNYL2, UBL3,
TRIP10, PIH1D2, SUPT3H, SHOC2, ZNF136, ZNF217, ZFP91, HELB, HYCC2, MAT2B, EPM2AIP1, LONRF1, HNRNPCL4, MSANTD3, RYBP, ARL5A, CHRAC1, MLLT10, ZNF25, UBE2E3, FAHD2B, MIB1, TAF12, AFF4, PELI2,
MAP3K8, STK4, CSNK2A3, DRAM1, RAB6D, SCYL2, FAM186B, MIDEAS, NSD3, EEF1AKMT3, OLR1, INTS6, RAB5A, ZNF277, ZNG1B, C1D, CCNYL1, DOCK10, SPG21, CDIN1, RAB9A, UQCRH, KIF1B, SAV1, DDHD1,
FZD4, HS3ST3B1, SPIRE1, PPM1A, ABITRAM, LAMTOR3, CCDC90B, USP12, BBS9, SYNPO2, CLEC2D, ANKRD33B, EEIG2, PCNP, AP3S1, DESI2, MTMR2, VAMP3, LAMP5, SEC24D, MAP3K7, GOSR1, R3HDM1, TNFAIP1, SNRNP27,
ARHGAP5, PMAIP1, CCL4, ITGB8, PABPC4, RAC1, PALM2AKAP2, ZNF124, MIX23, TAF1A, PDE6H, BCL6, CCNYL3, RLF, RHOH, MEX3C, PINLYP, FOXJ3, FEM1B, ARL8B, PPID, BRD7, ASH1L, FAM120A, MFF,
EIF3L, RNF19B, PALS1, WBP4, GDAP2, UFM1, RAP2C, KCMF1, CCL4L1, ARMH3, PNRC2, UAP1, GPR183, TBPL1, SERPINB2, CAPZA2, IFIT1B, KMO, IL1A, RSRC2, URI1, EIF2AK4, DPYD, TNFAIP6, SMAD2,
SAMTOR, GBP3, RPS27A, MFHAS1, UBE2Q2, CAB39L, ASNSD1, CYB5A, CPS1, CCDC30, LIMS1, IFIT3, TCF12, NXT2, ULK2, ZNG1C, IRAK3, GNAI3, N4BP2L1, ZNF804A, MCOLN2, ENOX2, CNOT2, IPMK, E2F7,
RARS2, PLEKHA4, FOXO3, IFIT2, PTGER2, ARID2, MYO9A, LAMTOR5, UBE2F, IDNK, AGFG1, KLF7, NBN, ATXN7L3B, PAPOLA, FERMT2, UPB1, HSCB, TIPARP, JAZF1, PXYLP1, PPFIBP1, CPEB4, RNF103-CHMP3, VAV3,
RAB6C, RPGRIP1, MBD5, SUMO2, CYP7A1, TNFSF13B, TTL, KRCC1, PDE4D, DBF4, COA8, MYO18A, TSEN15, EIF2AK1, KBTBD11, IMMP1L, NR4A2, HOPX, PTBP3, STRN3, PPP3R1, CD70, LSMEM1, HNRNPC, DNAJB6,
POC1B, RASSF5, CYLD, NFAT5, GLTP, PTEN, CPNE8, COPZ1, GOLGA7, POLD3, TCEA1, CFLAR, VEZF1, FAM149B1, CEP170, DENND5A, COPS8, KLF4, LACC1, DLX2, GRK3, BDP1, NOCT, PABPC1, SLCO5A1,
PHF10, NLK, CLINT1, NCOA1, DUSP5, TRAF1, ATF2, CCNK
